MNX1 (motor neuron and pancreas homeobox 1)
Homo sapiens, ChEA3 tissue library, liver

Content: genes co-expressed with the factor in samples of this tissue

Co-expressed genes (300):
RABL6, CYCSP6, NONO, GBX2, CBX2, GRIN2D, TCOF1, AVPR2, RP11-350O14.18, FOXM1, TLX3, DMRTA2, MYBBP1A, RRP1B, RP11-546B8.6, LHX5, CDK5R2, KRT81, L1CAM, SMIM45, MGAT5B, ISL2, COL6A4P1, NCOR2, CDKN2A,
PTBP1, PELP1, DLX1, ARHGAP39, QSOX2, ZMYND19, FBXL16, CAD, PPM1G, YBX1, TEAD4, HOXC9, CDC6, PSMC3IP, NOP2, HOXC5, RPL8, DLX4, GPR156, SLC7A5, PRDM12, NACC1, LMO1, DHX37, NELFB,
MYPN, RP11-428O23.1, AE000658.25, NUP188, RIMS4, PRPF8, GCN1, TKT, EFTUD2, ANKRD13B, UHRF1, NPY4R2, HCN2, DDX54, SLC12A3, RHOV, CTD-2161E19.1, CHAF1A, FOXK2, GALR2, BASP1, SNRNP200, LRFN4, DPY19L2P5, MCM3,
HOXC13, PRRC2A, KRT9, HR, TMEM250, LRP8, TWNK, STIP1, IRAK1, MCIDAS, VARS1, HNRNPAB, PODXL2, SIX2, PWP2, NPY4R, PGAM5, PITX1, FBXO41, CIZ1, FOXL2, KIAA0319, LMNB2, PKN3, PLCD3,
FNDC10, CCT7, USP5, IGFL1P1, NUP210, KREMEN2, LARP1, GABRQ, MYBL2, NDOR1, EIF5A, JPH3, SMPD4, NMNAT2, AKR1B1, RRP1, CDC25B, RAVER1, NUCLEOLIN, PFAS, FIBCD1, AC024162.2, SENP3, CDT1, TOR4A,
SAPCD2, GDF1, DDX23, EHMT2, KHSRP, SHISAL1, DLX3, GEMIN4, GPRIN1, RAD21, MPP2, HCFC1, CITED1, RAD54L, FOXE1, CRYBA2, SF3A1, PRPF6, BARHL1, SETD1A, PHF19, NME2, PRRC2B, RPS24P17, LAS1L,
HOXC6, RAD51L3-RFFL, STXBP1, RP11-666O2.4, BSG, ALYREF, PRSS21, ADCY3, PIERCE1, ANKRD63, KCNJ12, PDXK, FOXO6, DHX33, ENTR1, RSPH4A, CHRNA9, NSUN2, AC073415.2, WDR4, FANCA, TSR1, PLK1, KIF18B, TRIM28,
HNRNPM, RNASEH2A, EIF3B, INCENP, CHAF1B, LRRC26, SOX12, KIAA1549, RECQL4, CCT5, PTPRU, ELF4, IPO4, WBP11, EPOP, NEUROG2, POLR2A, RP11-31H15.2, NCAPD2, STK32C, NOC2L, AP000705.6, PPP1R26, CDR2L, PAX4,
PDGFRB, SPINDOC, MAML1, BRPF1, DNAAF5, ENO1, ULK1, GATA2, TSSK5P, FARSA, ASF1B, CALHM3, DHX30, PTPRS, ATP13A1, MYO10, NLGN3, SIM2, KIF7, AC104057.1, DCAF13P2, FLYWCH2, TLE2, JADE2, SAP130,
ZNF890P, MRGBP, ARFGAP1, GRIN1, PITPNM1, NLE1, PLCB3, TRAIP, CHERP, TRIP13, ATAD3A, KMT5AP1, LAMA5, CCT3, ABCF1, PRICKLE3, C5orf34, WRAP53, TRAF2, GTF2IRD1, CCDC77, HASPIN, ALPG, SNAPC4, TAF4,
MINK1, SLC25A6, NELFCD, SH3GL2, SPINK6, BCAR3, DPF1, RPTOR, E2F1, OTX1, CDK16, TONSL, DBF4B, POLD1, MYO19, RCC2, FERMT1, VAX2, EIF4A3, HROB, CTD-2571E19.3, RP13-685P2.7, HOXC10, PRPF19, ITPR3,
LY6K, GNG13, POLR3A, KRT7, MCM2, EIPR1, ERCC3, ADRM1, ETV4, CCT4, ABCB9, RP1-85D24.1, DNMT1, SLX9, LLNLR-271C9.1, CERS1, RAD51, PSAP, PFN1, GTSE1, SEC16A, TROAP, GTPBP3, RP11-12A20.4, ZC3H18
